Organism: Mus musculus
Source: MSigDB 2026.2.Mm, Mammalian Phenotype Ontology

Members (58):
Arpc1b, Cd209a, Cd274, Cd4, Cd59a, Cebpe, Cog6, Cttnbp2, Dph6, Eef1a2, Efhd2, Esr1, Ets1, Fas, Fasl, Fbn1, Fen1, Galnt1, Gpr183, Icos, Ifih1, Igha, Ighg1, Ighm, Il10,
Il2, Il2rb, Il2rg, Irf4, Irf8, Jak1, Jchain, Lat, Lilrb4a, Lyn, Madcam1, Magt1, Mir148a, Mtor, Nkx2-3, Pik3cd, Pld4, Prdm1, Prkdc, Ptpn6, Ptprc, Rasgrp1, Rassf5, Rgs1, Rragc,
Tank, Tlr7, Tnfrsf17, Tnfsf15, Tnip1, Trex1, Was, Zc3h12a

Gene list: MP_ABNORMAL_PLASMA_CELL_NUMBER
anomaly in the number of terminally differentiated, post-mitotic, short-lived cells of the B cell lineage devoted to producing large amounts of immunoglobulin
Exact source: MP:0008096
